Organism: Homo sapiens
Source: DSigDB
Evidence: kinase inhibitor profiling, MRC panel

Targets (7):
- MELK (maternal embryonic leucine zipper kinase): 3.0% of control activity at 10.00uM
- AURKC (aurora kinase C): 7.0% of control activity at 10.00uM
- AURKB (aurora kinase B): 7.0% of control activity at 1.00uM; 8.0% of control activity at 10.00uM
- SRC (SRC proto-oncogene, non-receptor tyrosine kinase): 3.0% of control activity at 10.00uM
- STK3 (serine/threonine kinase 3): 15.0% of control activity at 10.00uM
- PAK4 (p21 (RAC1) activated kinase 4): 10.0% of control activity at 10.00uM
- LCK (LCK proto-oncogene, Src family tyrosine kinase): 10.0% of control activity at 1.00uM; 2.0% of control activity at 10.00uM

Compound: VX-680
